GO term: (2E,6E)-farnesyl diphosphate synthase activity
Species: Candida albicans SC5314
Database: Gene Ontology annotations
Description: Catalysis of the reaction: (2E)-geranyl diphosphate + isopentenyl diphosphate = (2E,6E)-farnesyl diphosphate + diphosphate.
Identifier: GO:0004337
Synonyms: farnesyl diphosphate synthase activity; farnesyl pyrophosphate synthetase activity; farnesyl-diphosphate synthase activity; geranyltranstransferase activity
Parent terms: is a prenyl diphosphate synthase activity
Aspect: molecular function
Evidence codes: IBA biological aspect of ancestor; ISS sequence or structural similarity

Genes annotated directly (1):
- ERG20 (bifunctional (2E,6E)-farnesyl diphosphate synthase/dimethylallyltranstransferase): enables, ISS PMID:14653518; IBA
